# relaxation of muscle

Organism: Homo sapiens
Source: Gene Ontology annotations
Aspect: biological process
Evidence codes: IEA electronic annotation; ISS sequence or structural similarity

A process in which the extent of muscle contraction is reduced. Muscle relaxation can involve a number of processes including the removal of calcium from the cytoplasm to the sarcoplasmic reticulum lumen through the action of Ca2+ ATPases. In some muscles, calcium-independent pathways also play a role in muscle relaxation by decreasing the phosphorylation state of myosin light chain.

Genes annotated directly (2):
- P2RY1 (purinergic receptor P2Y1): involved in, IEA
- PVALB (parvalbumin): involved in, ISS

Further genes annotated to more specific terms (19):
- ATP1A2 (ATPase Na+/K+ transporting subunit alpha 2)
- ATP2A2 (ATPase sarcoplasmic/endoplasmic reticulum Ca2+ transporting 2)
- SLC8A1 (solute carrier family 8 member A1)
- RGS2 (regulator of G protein signaling 2)
- MIR153-1 (microRNA 153-1)
- PIK3CA (phosphatidylinositol-4,5-bisphosphate 3-kinase catalytic subunit alpha)
- ATP1B1 (ATPase Na+/K+ transporting subunit beta 1)
- INS (insulin)
- ATP1A1 (ATPase Na+/K+ transporting subunit alpha 1)
- GSN (gelsolin)
- PRKG1 (protein kinase cGMP-dependent 1)
- KBTBD13 (kelch repeat and BTB domain containing 13)
- P2RX4 (purinergic receptor P2X 4)
- PLN (phospholamban)
- SOD1 (superoxide dismutase 1)
- KCNJ2 (potassium inwardly rectifying channel subfamily J member 2)
- CAMK2D (calcium/calmodulin dependent protein kinase II delta)
- ATP2A1 (ATPase sarcoplasmic/endoplasmic reticulum Ca2+ transporting 1)
- GSTM2 (glutathione S-transferase mu 2)

Identifier: GO:0090075
Parent terms: is a muscle system process
Child terms with annotated genes: relaxation of smooth muscle (6); relaxation of cardiac muscle (13); relaxation of skeletal muscle (3)
